Organism: Homo sapiens
Source: DisGeNET, all sources
Class: Finding

Score 0.3 or more (17):
- ADRB2 (adrenoceptor beta 2)
- ADRB3 (adrenoceptor beta 3)
- APC (APC regulator of Wnt signaling pathway)
- APOB (apolipoprotein B)
- APOE (apolipoprotein E)
- CETP (cholesteryl ester transfer protein)
- GCG (glucagon)
- IRS1 (insulin receptor substrate 1)
- LDLR (low density lipoprotein receptor)
- LEPR (leptin receptor)
- LIPC (lipase C, hepatic type)
- LMX1B (LIM homeobox transcription factor 1 beta)
- LPL (lipoprotein lipase)
- NOS3 (nitric oxide synthase 3)
- PPARA (peroxisome proliferator activated receptor alpha)
- NEIL1 (nei like DNA glycosylase 1)
- PPARGC1B (PPARG coactivator 1 beta)

Score 0.1 to 0.3 (1):
ABCB1

Disease: Lipidemias
UMLS: C1706412
